primary hyperparathyroidism
Rattus norvegicus, Alliance of Genome Resources disease annotations

A hyperparathyroidism that is characterized by overproduction of parathyroid hormone and elevated levels of calcium in the blood.

Identifier: DOID:11202
Synonyms: familial primary hyperparathyroidism
Parent terms: is a hyperparathyroidism
Evidence codes: IEA electronic annotation

Associated genes (4):
- Vdr (vitamin D receptor): implicated via orthology, IEA based on VDR (Hsa)
- Pth (parathyroid hormone): marker via orthology, IEA based on PTH (Hsa)
- Mir30e (microRNA 30e): implicated via orthology, IEA based on MIR30E (Hsa)
- Ccnd1 (cyclin D1): implicated via orthology, IEA based on CCND1 (Hsa)
